GO term: double-stranded methylated DNA binding
Species: Homo sapiens
Database: Gene Ontology annotations
Description: Binding to double-stranded methylated DNA. Methylation of cytosine or adenine in DNA is an important mechanism for establishing stable heritable epigenetic marks.
Identifier: GO:0010385
Parent terms: is a double-stranded DNA binding
Aspect: molecular function
Evidence codes: IBA biological aspect of ancestor; IDA direct assay; IEA electronic annotation; IMP mutant phenotype; NAS non-traceable author statement

Genes annotated directly (6):
- EGR1 (early growth response 1): enables, IDA PMID:25258363
- MACROH2A1 (macroH2A.1 histone): enables, IDA PMID:24071584
- MBD1 (methyl-CpG binding domain protein 1): enables, IDA PMID:11371345
- MECP2 (methyl-CpG binding protein 2): enables, IMP PMID:17296936; IEA; IBA
- WT1 (WT1 transcription factor): enables, IDA PMID:25258363
- ZNF445 (zinc finger protein 445): enables, IDA PMID:30602440; IBA; IEA

Complexes and other annotated entities (1):
- MBD2/NuRD nucleosome remodeling and deacetylase complex: enables, NAS PMID:10444591
